microRNA set: mir-24
Species: Mus musculus
Database: miEAA, miRBase Family precursor

microRNAs (2):
- mmu-mir-24-1
- mmu-mir-24-2
